# bone marrow disease

Organism: Homo sapiens
Source: DISEASES (Jensen lab), knowledge channel; confidence from 1 to 5

A hematopoietic system disease that is located in the bone marrow.

Genes annotated directly (2):
- EPO (erythropoietin): confidence 4, UniProtKB-KW
- BPGM (bisphosphoglycerate mutase): confidence 4, UniProtKB-KW

Genes annotated directly: confidence 5, MedlinePlus | confidence 4, UniProtKB-KW (4):
EGLN1, EPAS1, EPOR, VHL

Genes annotated directly: confidence 5, MedlinePlus (20):
MAF, IDH2, PDGFRA, FIP1L1, IDH1, LIG4, BRAF, IRF4, PWWP3A, CALR, AAMP, FCRL4, CCND1, TET2, MPL, THPO, JAK2, STIM1, ORAI1, FGFR3

Further genes annotated to more specific terms (61):
- ABCB7 (ATP binding cassette subfamily B member 7)
- ABL1 (ABL proto-oncogene 1, non-receptor tyrosine kinase)
- ALAS2 (5'-aminolevulinate synthase 2)
- BCR (BCR activator of RhoGEF and GTPase)
- BRCA1 (BRCA1 DNA repair associated)
- BRCA2 (BRCA2 DNA repair associated)
- BRIP1 (BRCA1 interacting DNA helicase 1)
- DNAJC21 (DnaJ heat shock protein family (Hsp40) member C21)
- EFL1 (elongation factor like GTPase 1)
- ERCC4 (ERCC excision repair 4, endonuclease catalytic subunit)
- FAAP100 (FA core complex associated protein 100)
- FANCA (FA complementation group A)
- FANCB (FA complementation group B)
- FANCC (FA complementation group C)
- FANCD2 (FA complementation group D2)
- FANCE (FA complementation group E)
- FANCF (FA complementation group F)
- FANCG (FA complementation group G)
- FANCI (FA complementation group I)
- FANCL (FA complementation group L)
- FANCM (FA complementation group M)
- GATA1 (GATA binding protein 1)
- HEATR3 (HEAT repeat containing 3)
- MAD2L2 (mitotic arrest deficient 2 like 2)
- PALB2 (partner and localizer of BRCA2)
- PIGA (phosphatidylinositol glycan anchor biosynthesis class A)
- PIGT (phosphatidylinositol glycan anchor biosynthesis class T)
- RAD51 (RAD51 recombinase)
- RAD51C (RAD51 paralog C)
- RFWD3 (ring finger and WD repeat domain 3)
- RPL11 (ribosomal protein L11)
- RPL15 (ribosomal protein L15)
- RPL18 (ribosomal protein L18)
- RPL26 (ribosomal protein L26)
- RPL27 (ribosomal protein L27)
- RPL31 (ribosomal protein L31)
- RPL35 (ribosomal protein L35)
- RPL35A (ribosomal protein L35a)
- RPL36 (ribosomal protein L36)
- RPL5 (ribosomal protein L5)
- RPS10 (ribosomal protein S10)
- RPS15 (ribosomal protein S15)
- RPS15A (ribosomal protein S15a)
- RPS17 (ribosomal protein S17)
- RPS19 (ribosomal protein S19)
- RPS24 (ribosomal protein S24)
- RPS26 (ribosomal protein S26)
- RPS27 (ribosomal protein S27)
- RPS27A (ribosomal protein S27a)
- RPS28 (ribosomal protein S28)
- RPS29 (ribosomal protein S29)
- RPS7 (ribosomal protein S7)
- SBDS (SBDS ribosome maturation factor)
- SLC40A1 (solute carrier family 40 member 1)
- SLX4 (SLX4 structure-specific endonuclease subunit)
- SRP54 (signal recognition particle 54)
- TBXAS1 (thromboxane A synthase 1)
- TRNT1 (tRNA nucleotidyl transferase 1)
- TSR2 (TSR2 ribosome maturation factor)
- UBE2T (ubiquitin conjugating enzyme E2 T)
- XRCC2 (X-ray repair cross complementing 2)

Identifier: DOID:4961
Synonyms: bone marrow diseases; bone marrow disorder
Parent terms: is a hematopoietic system disease
Child terms with annotated genes: polycythemia (8); Bone Marrow Neoplasms (29); Bone Marrow Failure Disorders (56)
